microRNA set: apoptotic process involved in morphogenesis (GO:0060561)
Species: Mus musculus
Database: miEAA, GO Annotations indirect mature

microRNAs (20):
- mmu-let-7b-5p
- mmu-miR-1199-5p
- mmu-miR-181a-5p
- mmu-miR-188-3p
- mmu-miR-21a-5p
- mmu-miR-26b-5p
- mmu-miR-3069-3p
- mmu-miR-3095-3p
- mmu-miR-340-5p
- mmu-miR-344d-3p
- mmu-miR-344e-3p
- mmu-miR-369-3p
- mmu-miR-370-3p
- mmu-miR-374b-5p
- mmu-miR-378a-3p
- mmu-miR-410-3p
- mmu-miR-449a-5p
- mmu-miR-669f-3p
- mmu-miR-673-5p
- mmu-miR-9-5p
